cerebral hemisphere
Homo sapiens, Harmonizome dataset TISSUES Text-mining Tissue Protein Expression Evidence Scores

Either of the two hollow convoluted lateral halves of the cerebrum. (BRENDA Tissue and Enzyme Source Ontology, BTO_0000231)

Set type: tissue
Association: protein-tissue associations from automated text-mining of biomedical literature
Measurement: association by text-mining

Genes (1645):
BDNF, TH, FOS, PVALB, CHAT, ACHE, DRD2, HTR1A, GRIN2B, CALB1, GRIA1, NGF, DCX, GAD2, CREB1, CA4, RBFOX3, GRIN2A, GFAP, PDYN, SYP, CALB2, NPY, CNR1, SLC6A4,
GRM5, TAC1, CRH, SST, CASP3, MAPT, PENK, CHRNA4, MAP2, HTT, APP, GDNF, MAOB, RELN, GAD1, NPS, GRM1, CCK, COMT, NR3C1, NTS, OPRM1, SOD2, SYN1, APOE,
SLC18A2, GABBR1, PSEN1, GRM2, CORT, NES, CDK5, MAOA, CALM2, CALM1, CALM3, SLC1A2, BCHE, POMC, DDC, ADCY2, CAMK2G, NTF3, CA1, AKT1, SMUG1, SLC17A7, JUN, GRIA2, BAX,
ADORA1, PPP1R1B, MEA1, GPX1, GPX4, TPH1, GPX5, GAP43, AIF1, FGF2, NGFR, SLC6A1, CRHR1, DLG4, FOSB, DAD1, MGAM, GAL, HOMER1, CAT, DNAH8, NR3C2, IL1B, EIF4G2, PRNP,
GRIK1, SLC17A6, GYPE, BACE1, ARC, MARCHF7, HSPA4, SLC1A3, DNTT, GRIA4, GLUL, HTR3A, ENO2, CA13, ESR1, DBH, ADORA2A, GPHN, MECP2, TRH, NTF4, MBP, INS, MAP4, SLC32A1,
SDF4, GDF5, NRGN, PNOC, LRRK2, DISC1, GSK3B, TACR1, FMR1, DRD3, NRG1, SLC6A2, PORCN, TAP1, DRD4, DECR1, HTR2C, NDUFB11, EGR1, NCAM1, PAX6, TBR1, ABAT, PAFAH1B1, SLC18A3,
PHF1, IGF1, MTOR, DRD1, PTGS2, HCN1, HCRT, GRM7, SLC6A3, SYT1, SPG11, SNCA, MAP1B, GJD2, PPP1R9B, PDE10A, ADCYAP1, RICTOR, DBN1, GRM4, GRIN2C, VIM, MME, PICK1, VIP,
KARS1, GRIA3, GRN, GLB1, TNF, CNTF, PSENEN, HNMT, SCN8A, S100B, RTN4, FAAH, AVP, TARDBP, MAPK8, ESR2, OLIG2, EIF2AK3, AQP4, NEFH, EMX1, GCH1, GNRH1, EMX2, TSPO,
IGKV1-17, SRC, CCKBR, CAMK2A, FYN, CTBS, OXTR, MAPK3, SHH, TP53, GSR, NLGN1, SEMA3A, DPYSL2, ASCL1, GRIN2D, HMOX1, C9orf72, HRH3, GCDH, RGS4, DNM2, NSF, ALB, RPIA,
ADA, GLS2, PITX3, BCL2L1, GRIN1, CA3, LEP, PANK2, H3-3B, H3-3A, NEUROD1, H3-7, PTPA, FTH1, DTNBP1, MFGE8, GLS, L1CAM, ACE, PRKN, FTL, SLC17A8, OPRL1, CAMK4, AIFM1,
CA14, MARCKS, PTK7, AR, NRTN, KCNQ2, ERBB4, VLDLR, NEFM, EPHB3, BCL2, TPH2, PLAT, CAMK2B, BSN, HDAC9, KCNC1, IL6, NOTCH1, PLA2G1B, LGI1, HCN2, SCN1A, CAST, SLC1A1,
SNAP25, SYN3, HPCA, KCNA1, ASIC1, ACTB, NTN1, SNCB, CASP9, EDA, ACTG1, EPHA4, PARP1, TUBA1A, RAC1, CCKAR, ADRA2A, PRL, NT5E, RAC3, SYN2, PDE4A, PSEN2, PTN, CDC42,
NOS3, SCN3A, GNA15, NEUROG2, GAPDH, MAPK14, GNA11, RAB3A, IDE, RTN4R, FUS, DLG3, TNR, CA12, DLG1, FGF1, LSAMP, SHANK3, ADCY8, NCAN, FOXG1, PTPRZ1, GALR2, CALCA, PYY,
UCN, COX5A, PREP, GUCY2C, SV2A, CNOT2, NPR1, KCNA2, PNMT, NOL3, STX1A, FGFR1, STMN2, OXT, PTEN, MMP9, CRHR2, NRCAM, PINK1, SNAP23, CDH2, NPAS4, NGB, CASP8, GJA1,
ATXN3, NEFL, GALR1, PTPRD, TRPV1, GRIP1, YWHAQ, RNASEH2A, PCNA, GRM3, SHANK1, ITPR1, CPLX2, CNP, SYT4, CARTPT, ANK3, PTPN11, ICAM5, SATB2, FOXP2, GRM8, CHRM1, CTSD, LRP8,
BCS1L, TJP1, P2RX7, UBE3A, HSPA8, ADNP, SRR, KCNA4, ODC1, PTPN12, KCNMA1, NF1, NLGN2, FEZF2, GSTA4, ADCY1, GHRL, GRIK4, EFNA5, SCG2, DLX1, CHRM2, MMD, CTSB, PPARG,
SLC30A3, PER2, KCNN3, LHX6, DNM1, HRH1, ATP13A2, LEPR, GSTA2, GSTA3, HOMER2, NEUROD2, SLC12A6, TECTA, GSX2, CPLX1, ALDH5A1, SIRT1, ADRA2C, GSTA1, VAMP2, NTRK2, TACR3, CD68, MAP3K11,
PEBP1, CLU, CSN1S1, KCNQ3, KMO, RYR1, INSR, CBS, EN1, CSTB, CA2, FABP3, DBI, ADAM10, TF, RASGRF1, FN1, CS, TNC, BECN1, CAMP, AADAT, EFNB3, DPYSL3, CARD17P,
ALPP, CRMP1, RGS2, RBM10, CPE, EPHA5, FKBP5, ADAMTS2, TRPC5, ALPL, VGF, TCEA1, GRP, GNAQ, EHMT1, ALPG, EGR3, INA, TSC2, FABP7, REST, ADCY5, SEMA3F, CNTN2, RPS6KA5,
MAG, DLST, LHX2, STAT3, ELANE, SLC11A2, HDC, NLGN3, NR4A2, DDIT3, SULT2A1, DES, COPS2, DNM1L, APOD, NFKBIZ, ITGAM, MRAP, RGS7, HK1, PLCB1, SERPINA6, EPHB2, DMD, NKX2-1,
SUCLG2, HSPA1A, PANX1, GPR88, RASD2, AHSG, CREBBP, TMEM245, SP6, SACS, KCNC2, CHRNA7, OPRK1, SNCAIP, HDAC2, TGFB1, BCL11B, NOS1, AGER, SLC16A7, KCNJ10, CP, XPNPEP1, ADGRG1, MGLL,
TRIM37, IL1A, TMTC1, RPS6KB1, DYRK1A, GPR162, HIF1A, APLP1, MRPS7, DSCAM, ITPR3, ADCY3, WWC1, SNCG, DHX9, THY1, NRP2, CAMKK2, CRYAB, APLP2, LDLR, NTSR1, SP8, ZNF804A, SLC8A1,
ZFYVE26, RGS9, ISL1, CDH8, EDN1, DNMT1, ACO2, OTX2, ATF4, HTR2A, AMER1, TRNAU1AP, DSE, FLNA, OTX1, NPTX2, SEMA6C, GRIK2, CACNA1B, NRN1, IL1RN, ADRA1D, THAP1, FKTN, CTNND2,
SSTR2, ITGA2, SNAP91, HSD11B2, SRPX2, NCS1, CACNA1C, DAO, TFRC, ANOS1, NRXN1, SLC8A2, SCN2A, NFE2L2, BCL2L11, LHB, CNTNAP2, MDH1, PARK7, PSD, KIDINS220, CDC5L, SOX2, RACK1, APEH,
BCAN, SERPINE2, KIAA0319, CREM, CXCL12, GCG, NDEL1, GRIN3A, ADK, PTPN3, GPER1, CHMP2B, NPSR1, EPHA7, SGK1, SNAPIN, ADCY7, ZBTB18, HTR5A, CALY, MC4R, PPP4C, SGCE, NOTCH4, ADRA1B,
NPFF, DCTN1, KCNK9, OPA1, CHRM4, ARRB2, VAPA, ANKK1, ADRA1A, HES5, STX1B, CLOCK, DNAAF4, MNX1, EFNA3, SCGN, KCNC4, SYNPO, CASK, MDH2, UBB, APBB1, LAP3, ARRB1, UNC13A,
PCDH11X, PDE4D, NRP1, HSP90AA1, ADCY9, KNG1, UBC, SOCS2, CCL2, DCDC2, ENO1, KCNJ11, GABRA1, ASPM, NOTCH3, UCN3, HCRTR1, STAU1, RLN3, CDK5RAP2, SHANK2, LRPAP1, IARS1, PTGDS, RGS7BP,
ADRB1, IMPA1, PKM, SLC1A6, ADCY4, NLE1, ST8SIA4, DAOA, TAT, CHGB, OCLN, GJB6, CACNA1A, HTR1B, IL1R1, RCVRN, DLX5, SSTR1, PRSS3, OPHN1, LIMK1, FGF8, CX3CR1, TFAM, EIF2S1,
PLP1, NAA10, SIRT2, VEGFA, GLI3, CTSS, ARHGEF9, AMPH, SYT2, CNTN6, CASP6, MFN1, PROX1, GABRA4, PGLYRP3, NPY2R, IRF6, CUX2, PROKR2, SPG21, PPP3CA, OGG1, DLL1, HEXA, RPS27A,
OGDH, G6PD, PDE4B, MTR, VPS13A, SLC17A5, GALC, MYEF2, DCC, PPY, RND2, TOR1A, CHRNB2, TNFRSF1A, SLC2A1, CABIN1, KIF17, IGF1R, ADCY6, NSG1, ROBO2, MCPH1, AVPR1A, SLC7A11, SV2B,
PLA2G6, HAND2, NPBWR1, DCLK1, ZHX2, STXBP1, SPAST, LPP, SEPTIN5, GABRA5, MAPK1, GALR3, CDKL5, NDE1, NT5C1A, CHST3, SYNGAP1, ADRA2B, NEUROG1, PNMA2, DAG1, MMP2, CPEB1, LHX5, PCDH17,
SORT1, TRPC3, KCNJ4, HSPA5, OMG, TYRO3, DTNA, SPTBN4, FGFR2, MT3, KCNAB1, CHGA, TTR, HTR1F, SYNJ1, PRKAR2B, HMOX2, EEF2, TOMM40, PLK2, CLDN5, PCDH11Y, GLUD1, PPP1CA, CCND1,
TLR4, DNAJB1, MAP1A, WFS1, SYVN1, ATG7, PPP3CC, HIP1, OPN4, LXN, LHX9, RET, SYNPR, RB1, CHRFAM7A, CLIP1, STRN, PTCH1, KCNJ12, NELL2, GPM6A, AGPS, ST8SIA2, UBE2K, EFNB1,
POLG, GPR6, SLC25A12, PCLO, PACSIN1, RXFP3, MAPK9, NPAS2, SRGAP3, TAAR1, NPPA, IDH1, NFKBIA, ADO, SPTAN1, EGR4, ABCC8, MEF2C, RIMS1, PLXNA4, PPIF, GABRA2, CELSR3, WNT3A, CD4,
PDE5A, CC2D1A, UCP2, PANK1, CAMK1, DLD, UNC13B, NPAS3, ABCB1, GBA1, GPR37, CDNF, HTR4, PTGS1, KCNA6, XIAP, TXN, FEV, MCHR1, F2, ARX, KALRN, SORL1, WDR62, SLC38A1,
NTNG2, RHO, PER1, TUBB2B, NEUROD4, ADRB2, ACP4, TMEM106B, NEUROD6, TRPC4, PROK2, GABRB2, GOT2, ADCY10, DPYSL5, ARPP21, KCNJ6, TRPC1, LRP5, HTR1D, VSNL1, SRF, CABP1, CNIH2, HDAC5,
MANF, JAK2, ANXA5, MAP6, ARF6, NAA50, RPS6KA1, RD3, DPYSL4, CPEB3, STX8, PTS, FKBP1A, CTTN, PDE1B, NOG, HDAC1, HDAC4, PKLR, VAMP1, SSTR4, MOG, SERPINA2, PDE2A, CASP2,
NEO1, SLC29A1, CDH4, ANK1, LRRTM2, VCP, TARP, IGF2, GHSR, LRRC7, PPP2CA, SV2C, PTK2B, NR2E1, PSAP, TMOD2, SLC30A1, NR4A1, MDGA1, UCN2, RPS6, ZEB2, ACTN2, EZR, TMEM11,
KLK15, ANPEP, SSTR3, RGS10, EPHB1, RDX, CX3CL1, IDO1, LMX1B, KCNH5, NEXN, MYO5A, PDPN, GHRH, IL1RAPL1, ATP11A, GUK1, HCN4, ROBO1, YWHAE, MSN, LATS1, PLG, FGF17, MDK,
GOT1, PPP1R12A, INCA1, RPH3A, HAP1, NAPEPLD, EIF4E, MYRF, GAMT, GABRB3, HRAS, SLC25A3, MAS1, PTH2, PFKM, DAP, POU4F1, CLN3, AVPR1B, ELP1, EPOR, NPW, GRK2, NOS2, KCNJ2,
HMGB1, IAPP, TPM1, MAPK10, SCN10A, SYT10, CHRM3, SLITRK5, COX20, CDK4, ICAM1, JUND, GDA, SMPD1, PHLPP1, JAG2, CALR, IDH2, XRCC6, KLK4, PLXNB1, CDH6, NTRK3, FASLG, NCOA1,
NPY5R, NECTIN1, ACP3, SLC4A10, FOXP1, PPP1CC, PPP1CB, MMUT, AACS, CBLN2, B3GAT1, FOLH1, ASPA, RYR3, RGS14, CAV1, EGFR, SEMA3C, PLXNA3, NRXN3, NDUFV2, GJC1, PITX1, ATXN2, HLA-DOB,
CYP19A1, KCNJ3, AKT3, GABRD, DICER1, DDN, RORB, APAF1, HDAC6, ALDOC, DNMT3B, PDE1A, DLGAP3, DRD5, ENTPD1, RORA, NPTX1, MRI1, CBLN1, PICALM, XBP1, EFNA2, SNED1, CNOT1, EDN3,
PSMC6, METTL13, NFASC, NPC1, PNKD, PDHA1, TAC3, KCNK2, HSPA1B, NAIP, KCNJ9, PPP5C, SLC12A5, CYP46A1, VPS35, PAF1, CNTFR, ASTN1, ALDH1A1, FKBP4, TRPC6, PDXK, PFN2, PPT1, PCDH9,
RAB3GAP1, TIAM1, HSPA9, SUMO3, P2RX2, PAH, RND1, VDAC1, NFATC4, COX4I1, RGS8, ARPP19, PRDX2, EFNB2, BLVRA, PGPEP1, EPO, MC1R, EGR2, PKN1, KCNB2, CD200, SCX, ARF3, SP4,
BAIAP2, CGA, SLC6A7, NOC2L, PLXND1, GNB5, H4C3, H4C2, H4C1, H4C6, H4C5, H4C4, H4C12, H4C11, H4C9, H4C8, H4C15, H4C14, SIK1, FGF20, YWHAH, H4C13, H4C16, TIAM2, FGFR3,
SPTA1, PLA2G4A, HAND1, MOBP, CUX1, EN2, CD44, GLI1, LMX1A, MFN2, CDK5R1, CRTC1, PAK1, ATP2B2, PDSS1, MEIS2, EDNRA, ELAVL3, PAK3, CDH7, CST3, ALOX5, WARS1, ENTPD3, LOX,
ACD, ZDHHC17, SQSTM1, SLC5A7, ARHGAP32, FZD1, MPO, SLC1A5, UBE2S, NCSTN, QDPR, FTCD, SEMA3E, PLEK, PPIA, PCDH10, FXR2, MCM8, DHCR7, MMP12, ATF6, PPP3CB, ACKR5, SUMO2, LINGO1,
ATP2B1, POU3F4, PDE7B, GSN, PTPN5, CXCR4, DDO, PRIMA1, REM2, SULT1A4, KIF3A, CLN8, LGALS1, ADORA3, PTH2R, SHC3, PRSS12, NADK, TAGLN3, MARK2, JPH3, GUSB, ARFGEF2, NAGLU, GNRHR,
KYNU, HPRT1, TACR2, SMPD2, RIPK1, MGP, NPAS1, PPP6C, TBX1, ITM2B, TNS1, TXNL4B, KIF1A, AP1G1, SORCS2, B4GALNT1, NPEPPS, DIABLO, PHB1, SOX1, RASGRF2, FOSL1, LIPC, SOD1, CPA6,
AFDN, LRRTM1, KLF10, NPAT, ATP1A3, CSPG5, HSD11B1, CDH19, TPP1, SOCS3, OLIG1, DYNLT1, SIRT5, EFS, ARHGEF12, HTN3, TLK2, SNORA29, KCNJ8, KYAT1, PPP2CB, CD59, NPB, BMP4, ATP6AP1,
C1QB, GLP1R, PSMB4, DGCR8, DNMT3A, ATG5, DLGAP1, KDM5C, BHLHE22, DNPEP, WNT5A, NTSR2, NDRG2, SULT1A1, GABARAP, MAP2K1, NFIA, TRPM7, POMGNT1, PPEF1, PRKCI, PYGL, SH3RF1, QPRT, SLC16A2,
DKK1, EMG1, TAF1, AP2M1, KCNK10, P2RX4, GLRA3, ATXN7, PYGM, EDNRB, SH3GL2, HTRA2, CST7, CLN6, PGR, FSCN1, TSC1, DOP1B, DARS1, PYGB, MAP3K5, DGKB, IRS1, MMP3, RIPK4,
CHRNA5, PPP3R1, SEMA6A, ITPKA, CYLD, GAN, MCF2, UCHL1, AGA, GRPR, MAP3K12, CTSC, GCLC, SLC25A14, SCN1B, ERVW-1, IFITM3, SEMA4D, TYR, AP1M2, PANX2, IL2, HAAO, TRHDE, FARP2,
KCNQ5, ATP6V0C, DEAF1, DLGAP2, CSAD, CYP2D6, POLR3A, AGRP, MAP2K4, ADCYAP1R1, NPTN, RAP2B, HRH2, RAB1B, BMP7, BCO1, SAR1A, HGFAC, CDR1, REN, RTN3, TRPC7, CLEC3B, PSPN, ABHD6,
PC, WNT7A, HSP90B1, ATF3, CCL3, DUSP1, SDC2, RAC2, KCNK4, KIRREL2, GFRA1, PRSS21, IGBP1, LMNB1, DENR, FEZ1, PEA15, PDE8B, MIR137, PRG4, ASIC2, CHRNB3, NAPA, BIN1, CXXC5,
GNPTAB, SLC12A1, GHR, PPFIA1, PRDX6, PTER, HTR3B, CCND2, STX3, ATM, PTGES, NUMB, FGF14, UNC5A, VCAN, IREB2, DYNC1H1, CCR5, TUBA1C, CKMT1B, SIX3, PROS1, RPS6KA3, STAR, QKI,
ENDOG, MTHFR, C19orf12, SYCN, CBLN4, NEDD4, PFN1, CYP2E1, MDM2, DUSP6, LMO4, HSF1, LARS1, MEF2D, AGT, SPG7, LAMA2, UNC5D, PCDH20, SMO, BACE2, GIT1, STAU2, ATP5F1B, PTPRF,
DHCR24, ENTPD5, PRDX1, DSCAML1, MAPK7, EIF4EBP1, HPCAL1, COA8, LGALS4, CEND1, EPHA3, FBXO17, LAMB2, KIF2A, H1-1, IL18, YWHAG, PDE7A, VPS72, SLC2A8, DTNB, SEZ6, PER3, APPL1, FOXO6,
DNAJC5, GPSM1, CPAP, SCO2, IL10, CLCN3, SIRT3, STIM2, MAP3K13, CHM, ADAM17, ALS2, CSPG4, CDKN1A, PRLH, CRHBP, NECAB1, RHEB, PPP1R1A, DAGLA, RTN1, VIPR1, CRYGD, POU3F2, TCHH,
PPP1R15A, STMN1, PGK1, CIC, CNTNAP1, ACO1, RRN3, RGMA, KCNN2, ADNP2, NHLRC1, SPAG9, EOMES, GJB1, HP1BP3, PLCG1, CKAP2, PLAU, SEMG1, ARHGAP18, NTM, CACNA1G, ID2, FGF13, NR4A3,
SEPTIN7, SEPTIN3, PROM1, PLA2G7, UNC5C, ADM, PCDH8, KCNAB2, BOC, KIF5C, CTXN2, SOX10, SOX11, PLD1, GADD45B, THOP1, UBQLN1, SPOCK3, NQO1, UBA52, NCK2, RAB8B, GLUD2, ZIC2, HDAC3,
MAGI2, PCLAF, NACC1, PRCC, MAZ, CRYZ, CPB1, KCNH3, POU3F3, SLC6A11, PNPO, MAPRE3, PARD6A, NDUFA1, BBC3, HMGCR, CLSTN2, TNFRSF1B, KCNA5, SCTR, LHX8, REL, BNIP3, STIP1, SOX5,
ABCA1, SRGAP2, CYP2D7, CCDC88A, LAMP1, CLN5, PPFIA3, ANXA7, GNAL, MCM2, CDK16, ECE2, SEMA7A, CASP7, KEAP1, SLC22A3, EPM2A, TGFB2, RHOQ, TNFRSF19, PKD2, HNF4A, NCDN, FUT4, AKR7A2,
DAB1, MLX, GLRA1, SLITRK1, CCR2, RAPGEF2, SLC40A1, SLC9A5, NETO1, FCSK, GPR55, TADA3, JAKMIP1, SLC25A19, TRAPPC4, ERBB3, VSX2, CHN1, EEF2K, NMUR2, TFIP11, ECI1, CXCL10, DAGLB, AMT,
IMPA2, CALHM1, SIRT6, FOXN4, RAB8A, DGKE, UBQLN2, TIMP1, WDR20, SLC25A27, OXR1, BTNL2, AGO2, ATOH7, UAP1, STUB1, LRFN2, TGS1, RRAS, ARSA
